# DIHYDROGAMBOGIC ACID

Organism: Homo sapiens
Source: Probes & Drugs

Targets (16):
- ALOX12 (arachidonate 12-lipoxygenase, 12S type): biochemical pActivity 4.6
- ALOX15 (arachidonate 15-lipoxygenase): biochemical pActivity 4.7
- BLM (BLM RecQ like helicase): biochemical pActivity 4.65
- CYP3A4 (cytochrome P450 family 3 subfamily A member 4): biochemical pActivity 4.7
- FFP: biochemical pActivity 4.3
- FTL (ferritin light chain): biochemical pActivity 4.75
- HPGD (15-hydroxyprostaglandin dehydrogenase): biochemical pActivity 4.65
- HSD17B10 (hydroxysteroid 17-beta dehydrogenase 10): biochemical pActivity 5.0
- LMNA (lamin A/C): biochemical pActivity 5.2
- MAPK1 (mitogen-activated protein kinase 1): biochemical pActivity 5.3
- MAPT (microtubule associated protein tau): biochemical pActivity 4.9
- REP: biochemical pActivity 4.87
- RORC (RAR related orphan receptor C): biochemical pActivity 5.6
- SLCO1B1 (solute carrier organic anion transporter family member 1B1): cellular pActivity 5.78
- SLCO1B3 (solute carrier organic anion transporter family member 1B3): cellular pActivity 5.6
- TP53 (tumor protein p53): biochemical pActivity 5.3
